Organism: Homo sapiens
Source: Orphanet rare diseases and associated genes

Associated genes (1):
- CYP17A1 (cytochrome P450 family 17 subfamily A member 1): disease-causing germline mutation(s)

Disease: Congenital adrenal hyperplasia due to 17-alpha-hydroxylase deficiency
A rare form of congenital adrenal hyperplasia due to 17-alpha-hydroxylase (CYP17A1) deficiency and characterized by glucocorticoid deficiency, mineralocorticoid excess leading to hypokalemic hypertension and sex steroid deficiency (hypergonadotrophic hypogonadism). Undervirilization and even female phenotype in 46,XY males, primary amenorrhea in females and lack of pubertal development in both sexes is common. Residual CYP17A1 activity is associated with the severity of this condition with a large spectrum of variability, from presenting in early infancy, to unusually mild courses with isolated sex steroid deficiency but normal ACTH-stimulated cortisol in adult patients.
Identifier: ORPHA:90793
Parent terms: is a 46,XY difference of sex development due to adrenal and testicular steroidogenesis defect; is a Congenital adrenal hyperplasia; is a Rare genetic premature ovarian failure; is a Rare male infertility due to adrenal disorder of genetic origin; is a Rare female infertility due to adrenal disorder of genetic origin; is a Rare non-acquired premature ovarian failure; is a Rare male infertility due to adrenal disorder; is a Rare female infertility due to an adrenal disorder
